# cortical actin cytoskeleton

Organism: Mus musculus
Source: Gene Ontology annotations
Aspect: cellular component
Evidence codes: IBA biological aspect of ancestor; IDA direct assay; IEA electronic annotation; IPI physical interaction; ISO sequence orthology; ISS sequence or structural similarity

The portion of the actin cytoskeleton, comprising filamentous actin and associated proteins, that lies just beneath the plasma membrane.

Genes annotated directly (38):
- Actn1 (actinin, alpha 1): is active in, IBA | located in, ISO
- Actn2 (actinin alpha 2): is active in, IBA | located in, ISO; IEA
- Actn4 (actinin alpha 4): is active in, IBA | located in, IDA PMID:16837921
- Akap13 (A kinase anchor protein 13): colocalizes with, ISS; ISO
- Cap1 (cyclase associated actin cytoskeleton regulatory protein 1): located in, IDA PMID:15004221
- Cdh1 (cadherin 1): colocalizes with, ISO
- Cfl1 (cofilin 1, non-muscle): located in, IDA PMID:15004221; IDA PMID:15548599
- Coro1a (coronin, actin binding protein 1A): colocalizes with, ISO | located in, IEA; ISO
- Dstn (destrin): located in, IDA PMID:15548599
- Eef1a1 (eukaryotic translation elongation factor 1 alpha 1): located in, IEA; ISO
- Gsn (gelsolin): colocalizes with, IEA; ISO | located in, ISO
- Gys2 (glycogen synthase 2): located in, ISS; ISO
- Iqgap1 (IQ motif containing GTPase activating protein 1): located in, IPI with PR:P46940 PMID:28089576
- Lancl2 (LanC (bacterial lantibiotic synthetase component C)-like 2): located in, IEA; ISO
- Lasp1 (LIM and SH3 protein 1): located in, ISS; ISO
- Llgl1 (LLGL1 scribble cell polarity complex component): is active in, IBA | located in, ISO
- Med28 (mediator complex subunit 28): located in, IDA PMID:15467741
- Misp (mitotic spindle positioning): colocalizes with, ISS; IEA; ISO
- Mlph (melanophilin): is active in, IBA | located in, IDA (part of fibroblast) PMID:16247022; IDA (part of melanocyte) PMID:16247022
- Mtss2 (MTSS I-BAR domain containing 2): located in, IDA PMID:18413296
- Myadm (myeloid-associated differentiation marker): located in, IEA; ISO
- Myo1a (myosin IA): located in, ISS; IEA; ISO
- Myo1f (myosin IF): located in, IDA (part of neutrophil) PMID:17023661
- Myzap (myocardial zonula adherens protein): colocalizes with, IDA PMID:20093627
- Nf2 (neurofibromin 2): located in, IDA PMID:15467741
- Pjvk (pejvakin): located in, IDA PMID:28089576
- Plekhh2 (pleckstrin homology, MyTH4 and FERM domain containing H2): located in, IDA PMID:22832517
- Ppp1r9a (protein phosphatase 1, regulatory subunit 9A): located in, IDA PMID:15996550
- Ppp1r9b (protein phosphatase 1, regulatory subunit 9B): is active in, IBA | located in, IDA PMID:15996550
- Rapgef3 (Rap guanine nucleotide exchange factor (GEF) 3): colocalizes with, IEA; ISO | located in, ISO
- Rdx (radixin): located in, IDA (part of microvillus; part of filopodium; part of lamellipodium; part of thyroid follicular cell) PMID:21047789; ISO; IEA
- Shroom2 (shroom family member 2): colocalizes with, IDA PMID:16684770; ISO
- Shroom4 (shroom family member 4): colocalizes with, IDA PMID:16684770
- Slc2a1 (solute carrier family 2 (facilitated glucose transporter), member 1): located in, ISS; IEA; ISO
- Sptbn1 (spectrin beta, non-erythrocytic 1): is active in, IBA | located in, IEA
- Sptbn2 (spectrin beta, non-erythrocytic 2): located in, IEA
- Sptbn4 (spectrin beta, non-erythrocytic 4): is active in, IBA | located in, IEA
- Trpv4 (transient receptor potential cation channel, subfamily V, member 4): located in, ISO; IEA

Genes annotated directly: located in, ISO (4):
Dlc1, Scnn1a, Utrn, Pdlim2

Genes annotated directly: colocalizes with, IEA; ISO (4):
- Cdh2 (cadherin 2)
- Cldn5 (claudin 5)
- Flot1 (flotillin 1)
- Flot2 (flotillin 2)

Genes annotated directly: is active in, IBA (21):
- Sptbn5 (spectrin beta, non-erythrocytic 5)
- Cotl1 (coactosin like F-actin binding protein 1)
- Shroom3 (shroom family member 3)
- Gmfg (glia maturation factor, gamma)
- Dbn1 (drebrin 1)
- Gmfb (glia maturation factor, beta)
- Llgl2 (LLGL2 scribble cell polarity complex component)
- Samd14 (sterile alpha motif domain containing 14)
- Sptan1 (spectrin alpha, non-erythrocytic 1)
- Wdr1 (WD repeat domain 1)
- Actn3 (actinin alpha 3)
- Cttn (cortactin)
- Dbnl (drebrin-like)
- Hip1r (huntingtin interacting protein 1 related)
- Capzb (capping actin protein of muscle Z-line subunit beta)
- Shroom1 (shroom family member 1)
- Spta1 (spectrin alpha, erythrocytic 1)
- Hip1 (huntingtin interacting protein 1)
- Hcls1 (hematopoietic cell specific Lyn substrate 1)
- Sptb (spectrin beta, erythrocytic)
- Myrip (myosin VIIA and Rab interacting protein)

Further genes annotated to more specific terms (29):
Myo1e, Tmc2, Cald1, Cib2, Maea, Calb1, Ocm, Actr2, Prkcb, Snx9, Piezo1, Rtkn, Krt19, Myh2, Triobp, Pls1, Piezo2, Hfe, Pvalb, Pstpip1, Septin2, Wasl, Anln, Fchsd1, Kncn,
Calb2, Myh9, Cobl, Vcl

Identifier: GO:0030864
Parent terms: is a cortical cytoskeleton; part of actin cytoskeleton
Child terms with annotated genes: actomyosin contractile ring (7); spectrin (6); actin cap (4); cuticular plate (16); terminal web (5)
